Organism: Danio rerio
Source: Alliance of Genome Resources disease annotations
Further genes annotated only to more specific terms: 1308
Evidence codes: IEA electronic annotation; TAS traceable author statement

Associated genes (28):
- irs2a (insulin receptor substrate 2a): implicated via orthology, IEA based on chico (Dme)
- igf1rb (insulin like growth factor 1b receptor): implicated via orthology, IEA based on InR (Dme)
- rps6kb1b (ribosomal protein S6 kinase B1b): implicated via orthology, IEA based on S6k (Dme)
- trib3 (tribbles pseudokinase 3): implicated via orthology, IEA based on trbl (Dme)
- tlr4ba (toll-like receptor 4b, duplicate a): implicated via orthology, IEA based on Tl (Dme)
- trib2 (tribbles pseudokinase 2): implicated via orthology, IEA based on trbl (Dme)
- trmt10a (tRNA methyltransferase 10A): implicated via orthology, IEA based on TRM10 (Sce)
- dgkab (diacylglycerol kinase, alpha b): implicated via orthology, IEA based on Dgk (Dme)
- dgkb (diacylglycerol kinase, beta): implicated via orthology, IEA based on Dgk (Dme)
- si:ch73-335l21.1 (si:ch73-335l21.1): implicated via orthology, IEA based on chico (Dme)
- hk1 (hexokinase 1): implicated via orthology, IEA based on Hex-A (Dme), Hex-C (Dme)
- fmr1 (fragile X messenger ribonucleoprotein 1): implicated via orthology, IEA based on Fmr1 (Dme)
- insrb (insulin receptor b): implicated via orthology, IEA based on InR (Dme)
- kcnh6b (potassium voltage-gated channel subfamily H member 6b): implicated via orthology, IEA based on Kcnh6 (Mmu)
- igf1ra (insulin like growth factor 1a receptor): implicated via orthology, IEA based on InR (Dme)
- pik3cd (phosphatidylinositol-4,5-bisphosphate 3-kinase, catalytic subunit delta): implicated via orthology, IEA based on Pi3K92E (Dme)
- eif2s3 (eukaryotic translation initiation factor 2 subunit gamma): implicated via orthology, IEA based on GCD11 (Sce)
- ucp3 (uncoupling protein 3): implicated via orthology, IEA based on UCP3 (Hsa)
- si:ch211-284e13.4 (si:ch211-284e13.4): implicated via orthology, IEA based on chico (Dme)
- tlr18 (toll-like receptor 18): implicated via orthology, IEA based on Tl (Dme)
- kcnh6a (potassium voltage-gated channel subfamily H member 6a): implicated via orthology, IEA based on Kcnh6 (Mmu)
- insra (insulin receptor a): implicated via orthology, IEA based on InR (Dme)
- dio2 (iodothyronine deiodinase 2): implicated, TAS (lv1) PMID:31504428; TAS (lv2) PMID:31504428
- fxr2 (FMR1 autosomal homolog 2): implicated via orthology, IEA based on Fmr1 (Dme)
- pik3cb (phosphatidylinositol-4,5-bisphosphate 3-kinase, catalytic subunit beta): implicated via orthology, IEA based on Pi3K92E (Dme)
- hk2 (hexokinase 2): implicated via orthology, IEA based on Hex-A (Dme), Hex-C (Dme)
- tlr1 (toll-like receptor 1): implicated via orthology, IEA based on Tl (Dme)
- rps6kb1a (ribosomal protein S6 kinase B1a): implicated via orthology, IEA based on S6k (Dme)

Disease: glucose metabolism disease
A carbohydrate metabolic disorder that is characterized by blood glucose levels which cannot be maintained within the normal range.
Identifier: DOID:4194
Synonyms: disorder of glucose metabolism; glucose metabolic disorder; glucose metabolic disorders; glucose metabolism disorder; glucose metabolism disorders
Parent terms: is a carbohydrate metabolic disorder
Child terms with annotated genes: triosephosphate isomerase deficiency (2); glucose transporter type 1 deficiency syndrome (2); Fanconi-Bickel syndrome (1); glucose-galactose malabsorption (1); phosphoglycerate kinase 1 deficiency (1); prediabetes syndrome (20); hyperinsulinism (233); hyperglycemia (81); Glycosuria (5); diabetes mellitus (1230); hypoglycemia (40)
